Gene set: regulation of miRNA transcription
Species: Homo sapiens
Database: Harmonizome dataset GO Biological Process Annotations 2023
Description: Any process that modulates the frequency, rate or extent of pri-miRNA transcription from RNA polymerase II promoter. (Gene Ontology, GO_1902893)
Link: http://amigo.geneontology.org/amigo/term/GO_1902893
Set type: biological process
Association: gene-biological process associations from curated gene annotations
Measurement: association by literature curation

Genes (60):
- RARA (retinoic acid receptor alpha)
- NFATC3 (nuclear factor of activated T cells 3)
- WT1 (WT1 transcription factor)
- NFATC4 (nuclear factor of activated T cells 4)
- FGF2 (fibroblast growth factor 2)
- RELA (RELA proto-oncogene, NF-kB subunit)
- NGFR (nerve growth factor receptor)
- MRTFB (myocardin related transcription factor B)
- REST (RE1 silencing transcription factor)
- APLN (apelin)
- POU5F1 (POU class 5 homeobox 1)
- GATA3 (GATA binding protein 3)
- FOXA1 (forkhead box A1)
- TNF (tumor necrosis factor)
- MYC (MYC proto-oncogene, bHLH transcription factor)
- BMP4 (bone morphogenetic protein 4)
- SOX9 (SRY-box transcription factor 9)
- DDX5 (DEAD-box helicase 5)
- FOSL1 (FOS like 1, AP-1 transcription factor subunit)
- TP53 (tumor protein p53)
- TERT (telomerase reverse transcriptase)
- STAT3 (signal transducer and activator of transcription 3)
- POU2F1 (POU class 2 homeobox 1)
- GATA2 (GATA binding protein 2)
- ATOH8 (atonal bHLH transcription factor 8)
- TEAD1 (TEA domain transcription factor 1)
- NCOR1 (nuclear receptor corepressor 1)
- SREBF1 (sterol regulatory element binding transcription factor 1)
- EGFR (epidermal growth factor receptor)
- PRL (prolactin)
- AKR1B1 (aldo-keto reductase family 1 member B)
- JUN (Jun proto-oncogene, AP-1 transcription factor subunit)
- NFIB (nuclear factor I B)
- GNL3 (G protein nucleolar 3)
- FOS (Fos proto-oncogene, AP-1 transcription factor subunit)
- IL10 (interleukin 10)
- PPARG (peroxisome proliferator activated receptor gamma)
- KLF4 (KLF transcription factor 4)
- SMAD3 (SMAD family member 3)
- MYCN (MYCN proto-oncogene, bHLH transcription factor)
- ZNF512B (zinc finger protein 512B)
- PDGFB (platelet derived growth factor subunit B)
- HIF1A (hypoxia inducible factor 1 subunit alpha)
- EGR1 (early growth response 1)
- LILRB4 (leukocyte immunoglobulin like receptor B4)
- FOXO3 (forkhead box O3)
- NCOR2 (nuclear receptor corepressor 2)
- SPI1 (Spi-1 proto-oncogene)
- SMARCA4 (SWI/SNF related BAF chromatin remodeling complex subunit ATPase 4)
- PPARA (peroxisome proliferator activated receptor alpha)
- MRTFA (myocardin related transcription factor A)
- KLF5 (KLF transcription factor 5)
- MYB (MYB proto-oncogene, transcription factor)
- TGFB1 (transforming growth factor beta 1)
- ESR1 (estrogen receptor 1)
- SRF (serum response factor)
- ETS1 (ETS proto-oncogene 1, transcription factor)
- TGFB2 (transforming growth factor beta 2)
- NR3C1 (nuclear receptor subfamily 3 group C member 1)
- PPARD (peroxisome proliferator activated receptor delta)
